# SW1088

Organism: Homo sapiens
Source: Harmonizome dataset COSMIC Cell Line Gene CNV Profiles
Set type: cell line
Association: gene-cell line associations by copy number variation of gene across cell lines
Measurement: copy number variation by microarray

High copy number (7):
- COBL (cordon-bleu WH2 repeat protein)
- POM121L12 (POM121 transmembrane nucleoporin like 12)
- RP9 (RP9 pre-mRNA splicing factor)
- BBS9 (Bardet-Biedl syndrome 9)
- NT5C3A (5'-nucleotidase, cytosolic IIIA)
- FKBP9 (FKBP prolyl isomerase 9)
- AVL9 (AVL9 cell migration associated)

Low copy number (46):
FAS-AS1, MIR4679-2, ANKRD22, LIPN, LIPA, MIR4679-1, CH25H, STAMBPL1, ACTA2, FAS, LIPK, LIPF, LIPJ, LIPM, PAPSS2, RNLS, ATAD1, CFL1P1, KLLN, PTEN, IPMK, C9orf72, IFNK, EQTN, MOB3B,
REXO6P, LRRC19, CAAP1, PLAA, TEK, IFT74, LINGO2, LOC100506422, TUSC1, IZUMO3, FFAR3, IFNA22P, IFNA5, ELAVL2, KLHL9, IFNA6, IFNA13, IFNA2, IFNA8, IFNA1, IFNE
